Organism: Nakaseomyces glabratus CBS 138
Source: Gene Ontology annotations
Aspect: molecular function
Evidence codes: IGI genetic interaction; ISM sequence model

Genes annotated directly (1):
- CCA1: enables, IGI with SGD:S000000970 PMID:12478587; ISM PMID:12478587

GO term: CCA tRNA nucleotidyltransferase activity
Catalysis of the reaction: a tRNA precursor + ATP + 2 CTP = a tRNA with a 3' CCA end + 3 diphosphate.
Identifier: GO:0004810
Parent terms: is a cytidylyltransferase activity; is a catalytic activity, acting on a tRNA
